achondrogenesis
Homo sapiens, DISEASES (Jensen lab), knowledge channel; confidence from 1 to 5

An osteochondrodysplasia that has material basis in deficient endochondral ossification which results in dwarfism, short-trunk, short-limbed, anascara, disproportionately large cranium, and a narrow chest which leads to death in utero or during early neonatal period.

Identifier: DOID:0080043
Synonyms: achondrogenesis syndrome
Parent terms: is a osteochondrodysplasia

Genes annotated directly (3):
- COL2A1 (collagen type II alpha 1 chain): confidence 5, MedlinePlus
- SLC26A2 (solute carrier family 26 member 2): confidence 5, MedlinePlus
- TRIP11 (thyroid hormone receptor interactor 11): confidence 5, MedlinePlus
